positive regulation of triglyceride catabolic process (GO:0010898)
Mus musculus, miEAA, GO Annotations indirect mature

microRNAs (9):
- mmu-miR-1941-5p
- mmu-miR-128-3p
- mmu-miR-19b-3p
- mmu-miR-345-3p
- mmu-miR-223-3p
- mmu-miR-124-3p
- mmu-miR-3090-3p
- mmu-miR-301b-3p
- mmu-miR-30e-5p
